P granule
Drosophila melanogaster, FlyBase phenotype annotations (phenotypic class, or the anatomical structure affected)

Genes whose perturbation gives this phenotype (2):
- vas (vasa): vas<AS> PMID:15090597
- tud (tudor): tud<tux46> (maternal effect) PMID:15495201; tud<A36> (maternal effect) PMID:16971472; tud<B42> (maternal effect) PMID:16971472; 1 more
